Cppppap
Caenorhabditis elegans, Alliance of Genome Resources curated wild-type expression

Embryonic cell of pedigree Cppppap.

Identifier: WBbt:0006555
Parent terms: is a body wall muscle cell from C lineage; is a embryonic cell; is a DMR muscle

Genes expressed here (2):
- hlh-1 (Myoblast determination protein 1 homolog): (Nematoda Life Stage, RNA in situ) PMID:7607073; (Nematoda Life Stage, immunohistochemistry) PMID:2175254
- pha-1 (F-box domain-containing protein;FTH domain-containing protein): (Nematoda Life Stage, in situ reporter) PMID:7607088
